# Central memory T cell precursor, Bone marrow

Organism: Mus musculus
Source: CellMarker 2.0
Tissue: Bone marrow
Condition: normal

Marker genes (5):
- Ccr7 (C-C motif chemokine receptor 7): experiment (PMID 33201171)
- Id3 (inhibitor of DNA binding 3): experiment (PMID 33201171)
- Il7r (interleukin 7 receptor): experiment (PMID 33201171)
- Lef1 (lymphoid enhancer binding factor 1): experiment (PMID 33201171)
- Slamf6 (SLAM family member 6): experiment (PMID 33201171)

Papers: Single-cell lineage mapping of a diverse virus-specific naive CD35 T cell repertoire. The Journal of experimental medicine 2020 (PMID 33201171)
